Relations of Homo sapiens RGPD1 in curated interaction databases, through Pathway Commons

RGPD1 interacts with ADARB1 (BioGRID) [PMID 32433965]; AP2B1 (BioGRID) [PMID 34079125]; ARID2 (BioGRID) [PMID 33961781]; BICD2 (BioGRID) [PMID 28718761, 33961781]; BRD7 (BioGRID) [PMID 33961781]; CDCA2 (BioGRID) [PMID 33961781]; CEP63 (IntAct/BioGRID) [PMID 26638075]; CFTR (BioGRID) [PMID 26618866]; DLGAP5 (BioGRID) [PMID 33961781]; GLI2 (IntAct/BioGRID) [PMID 35140242]; GOLGA1 (BioGRID) [PMID 34079125]; GSK3A (BioGRID) [PMID 36779422]; GSK3B (BioGRID) [PMID 36779422]; KIFC1 (BioGRID) [PMID 33961781]; KPNB1 (BioGRID) [PMID 33961781]; LATS1 (BioGRID) [PMID 34079125]; MCM2 (BioGRID) [PMID 25963833]; NPIPB6 (BioGRID) [PMID 33961781]; NR3C1 (BioGRID) [PMID 31182584]; NUP107 (BioGRID) [PMID 33961781]; NUP155 (BioGRID) [PMID 34079125]; NUP160 (BioGRID) [PMID 33961781]; NUP85 (BioGRID) [PMID 33961781]; NUP98 (BioGRID) [PMID 33961781]; NXF1 (BioGRID) [PMID 29395067].
RGPD1 interacts with PBRM1 (BioGRID) [PMID 33961781]; PDLIM7 (BioGRID) [PMID 33961781]; RAN (BioGRID) [PMID 33961781, 35271311]; RANBP2 (BioGRID) [PMID 33961781]; RANBP3 (BioGRID) [PMID 22939629]; RANGAP1 (BioGRID) [PMID 33961781]; RCC1 (BioGRID) [PMID 33961781]; RGPD3 (BioGRID) [PMID 33961781]; RGPD5 (BioGRID) [PMID 33961781]; RGPD6 (BioGRID) [PMID 33961781]; RGPD8 (BioGRID) [PMID 33961781]; RICTOR (BioGRID) [PMID 35973513]; RPAP3 (BioGRID) [PMID 17643375]; RPS6KA6 (BioGRID) [PMID 31678930]; SASS6 (IntAct/BioGRID) [PMID 26638075]; SOX9 (IntAct/BioGRID) [PMID 35140242]; SPOP (BioGRID) [PMID 33961781]; STAT3 (IntAct/BioGRID) [PMID 35140242]; TMPO (BioGRID) [PMID 34079125]; TRIM27 (BioGRID) [PMID 33961781].